Organism: Drosophila melanogaster
Source: Gene Ontology annotations
Aspect: biological process
Evidence codes: IMP mutant phenotype

Genes annotated directly (1):
- sws (swiss cheese): involved in, IMP PMID:26634819

Further genes annotated to more specific terms (11):
- Cont (Contactin)
- how (held out wings)
- Nrg (Neuroglian)
- Galphao (G protein alpha subunit o)
- loco (locomotion defects)
- Nrx-IV (Neurexin IV)
- crn (crooked neck)
- bdl (borderless)
- Galphai (G protein alpha subunit i)
- wrapper (wrapper)
- fray (frayed)

GO term: ensheathment of neurons
The process in which glial cells envelop neuronal cell bodies and/or axons to form an insulating layer. This can take the form of myelinating or non-myelinating ensheathment.
Identifier: GO:0007272
Parent terms: is a cellular process; part of nervous system development
Child terms with annotated genes: axon ensheathment (11)
